GABAergic synapse
Homo sapiens, miEAA, miRPathDB KEGG mature

microRNAs (7):
hsa-miR-203a-3p, hsa-miR-4285, hsa-miR-4520-3p, hsa-miR-4529-3p, hsa-miR-4740-5p, hsa-miR-6731-3p, hsa-miR-6816-3p
